Organism: Homo sapiens
Source: Rat Genome Database disease ontology annotations
Evidence codes: IAGP association of genotype and phenotype

Genes annotated directly (1):
- SLC1A2 (solute carrier family 1 member 2): IAGP from ClinVar; IAGP from OMIM; IAGP from ClinVar PMID:23107647; 3 more

Disease: developmental and epileptic encephalopathy 41
A developmental and epileptic encephalopathy characterized by onset in the first days or weeks of life of seizures, severely impaired psychomotor development, and brain anomalies including delayed myelination, thin corpus callosum, and cerebral atrophy that has material basis in heterozygous mutation in the SLC1A2 gene on chromosome 11p13.
Identifier: DOID:0080442
Synonyms: DEE41; early infantile epileptic encephalopathy 41; EIEE41; SLC1A2-related condition
Parent terms: is a early infantile epileptic encephalopathy; is a autosomal dominant disease; is a developmental and epileptic encephalopathy
